Organism: Gallus gallus
Source: miEAA, miRBase Seed family mature

microRNAs (1):
gga-miR-1729-3p

microRNA set: UACUCGG
